Organism: Mus musculus
Source: Mouse Genome Informatics, Mammalian Phenotype annotations of single-gene genotypes

Genes whose perturbation gives this phenotype (1):
- Hhip (Hedgehog-interacting protein): Hhip<tm1Amc>/Hhip<tm1Amc> PMID:12917290

Phenotype: ectopic pancreas
presence of well-developed and normally organized pancreatic tissue lying outside its normal location without any anatomical and vascular continuity with the pancreas proper; although an ectopic pancreas can occur throughout the entire gastrointestinal tract, it is most commonly located in the stomach, duodenum, jejunum or Meckel's diverticulum
Identifier: MP:0013291
Synonyms: aberrant pancreas localization
Parent terms: is a abnormal pancreas topology
